# M16.26

Organism: Homo sapiens
Source: BloodGen3 blood transcription modules
Method: co-expression across 16 blood transcriptome conditions

Genes (72):
GLYR1, THAP7, PREB, IGFLR1, PARD6A, ATF4, ELF4, SDHC, ACOX3, CLEC10A, DEGS1, ARL6IP5, PDLIM7, UBC, GDI2, VAMP7, CMTM7, C11orf68, FAM217B, BCAP31, PHF19, CFL1, ERLIN2, AMZ2, NDC80,
ZDHHC3, CTSH, SSU72, TTI2, LOC653874, NFKBIB, HSP90B1, FAM89A, TADA3, CALM1, CDCA4, C5orf15, BKGD, PDIA5, VPS37A, NSMCE2, SETD3, CDV3, AP1S2, MOSPD3, CSK, ZFPL1, PGLS, RAMAC, AURKAIP1,
SULT1A3, DNAJA1, CDC37, MDH2, MTHFD2, PFN1, PGK1, SORBS3, TTF1, LOC401152, PAQR4, CCND3, ERN1, SLC9A6, LOC401052, ACACA, NCEH1, TATDN3, HMGCL, INTS11, HS.569162, MAD2L2

Module aggregate: A26
